Gene set: hsa-miR-4667-5p
Species: Homo sapiens
Database: Harmonizome dataset TargetScan Predicted Conserved microRNA Targets
Link: http://www.targetscan.org/cgi-bin/targetscan/vert_70/targetscan.cgi?mirg=hsa-miR-4667-5p
Set type: microRNA
Association: target gene-microRNA associations predicted using conserved miRNA seed sequences
Measurement: association by computational motif search

Genes (328):
ARFIP1, PAFAH1B1, GABRG3, SMYD1, FBLN1, PTPRH, MAT2A, PCGF1, FOXN3, SLC2A4RG, CTAGE1, DDHD2, CIAO1, LMX1B, NUMA1, NECAP1, EIF4E, CIC, BSDC1, KIF17, GNL1, SVEP1, ABCC10, LY86, CACNG4,
EYA3, CCDC178, FBXL20, KIF1C, C2CD2L, SCNM1, ADGRG2, RBM14, TBC1D13, PRKAG1, C20orf203, OLR1, CAPN12, TNFAIP8L2-SCNM1, TRIM44, CASKIN1, ITGA10, NLGN2, ASIC1, IL16, NFYC, CD247, NCDN, S1PR2, NEO1,
MGRN1, CTNS, GP9, TOM1L2, ANHX, COL5A1, ATP8B2, TEF, TUBB, TLN1, TSPAN2, ADAMTS2, PGK1, FGF18, BAGE3, STX1B, SEMA5A, BAGE2, GPRIN1, UNC119B, CDS2, SLC26A2, NAIF1, SEMA3F, ZNF740,
ZNF831, PGCKA1, AMMECR1L, KMT5C, KIAA0753, KCNQ4, DMTN, VWA3A, CATSPERZ, MYLK2, ATXN1L, SHISA7, RPS6KA6, DCAF16, CUL3, BMERB1, ASAP3, PCGF2, ATN1, PPP1R10, EDA, TET3, HDAC1, VTI1A, KCNK3,
ARHGAP23, DNMT3B, CACNG2, ULK2, NF2, FXYD6, KDM5C, PALM, C1QTNF7, KRT80, ARL6IP4, ARHGEF6, ZBTB47, PSMD8, GGCX, CCND2, NKX3-1, VSIR, SMPDL3B, SORBS3, SLC6A9, NNAT, SNX1, TMEM209, TEAD3,
SLC41A1, GABRE, CYBRD1, HGS, ELOA, SPATA33, MAL2, ATF6B, CBL, TCF19, MBD6, CLIP3, MAP3K14, TBC1D25, LIMK2, PMVK, RFWD3, SRSF1, SLC25A14, UBE2Q1, SRCIN1, RGS6, STAT3, TEAD1, FRAS1,
RSAD1, TM2D2, HUWE1, MGP, SASH3, CREBZF, VPS37D, CNOT3, NIPBL, DNTTIP1, ANKFY1, TBKBP1, UNC5B, LZTS3, NOL4L, MGME1, PRX, CHTF8, SOX6, DLGAP2, MSL1, PAX8, BACH2, ZNF579, DMWD,
DNAL4, TNF, RALGPS1, FOXJ1, SYNPO, R3HDM2, RASL10B, MNT, MAVS, SGTA, DTNB, PPP1R9B, NGFR, ANKRD52, TMEM95, PPAN, MARK2, PKLR, GTPBP2, TSPYL2, MLLT1, RGMA, COPS7A, SLC38A5, RBBP4,
GPR173, BBC3, BCAM, OSBPL7, BTG1, SMG7, GLP1R, FOSL2, DNAJC18, KLHL14, MIDEAS, GPR3, TMEM63B, DAGLA, VAMP2, NECTIN4, CALN1, NTN1, ZBTB7B, VSIG8, BAHD1, TRPM7, SLC22A5, SP1, FIMP1,
TFDP2, CYB561, MAFG, EHD2, SSH2, SLC27A4, NAV1, MAFF, SMARCC2, VAT1, GIPC3, PSKH1, GIGYF1, FLT1, SEMA7A, WNK3, H2AJ, ZNF385A, CPLX2, CDR2L, IKZF4, CYB5R5, LARS2, SCN4A, SLCO3A1,
RPH3AL, CADM3, DRD2, ACVR1B, KSR2, SREK1IP1, LASP1, USP2, BTG2, SNPH, SYNCRIP, COL4A4, STK16, LPP, HOOK3, PDE1B, FOXK1, ZNF704, EXTL3, GGT7, PIP4K2C, SRRM4, GLG1, TCF7, TM9SF4,
DNAJB12, CSRNP3, CNNM4, TNS3, TANC2, AAK1, RASGRF1, RUNX3, GIT1, DNAJB2, ZBTB8A, TEN1, SPRED1, ZFHX3, SYT2, FZD4, ST8SIA2, CHD3, PACSIN1, CELF6, NEUROD2, SLAIN2, PEG3, DCX, HNRNPU,
HNRNPUL2, SORT1, RORA, SCRT2, ATP1B2, CLDN19, PDGFRB, NOS1, SH3TC2, XPO5, ALX4, LMLN, FAXC, SV2B, FIGNL2, PTPRT, SETD7, IGSF9B, TMOD2, NALF2, PTGIS, CACNA1E, SH3PXD2A, BAZ2A, DYRK2,
MED1, HEYL, EEIG1
